Organism: Homo sapiens
Source: ChEA3 tissue library, skin
Content: genes co-expressed with the factor in samples of this tissue

Co-expressed genes (300):
ALKAL1, KCNQ1, LHX6, LYVE1, SPINK2, HEY1, CILP, PLIN4, RHOXF1P3, PRSS37, RP6-24A23.6, POU4F1, HMX1, AMOT, CDX2, E2F6P4, BARHL2, SPDYC, RADX, IRS4, LBX1, MNX1, AKR1C2, CEBPG, RP11-345F18.1,
GBX1, NUP62CL, HOXB9, RBM11, HMGN1, NKX2-1, PRDM13, TNNI3K, PAX9, CEACAM6, HOXD13, BEX2, RP5-862P8.2, C1QTNF3, RPS4X, NKX2-5, CSNK1E, C7, GCLC, DMRTA2, ZNF768, SHISA8, ASNS, CRYGD, CMTM8,
RNF138, MTNR1A, NKX2-8, MARK1, DSG2, PCDHAC2, OR7E14P, PCDH12, RPS2, ZNF664, PLIN1, GPR27, CMTM4, ACKR1, TPD52, DMRT2, SPOCK3, FOLR2, ENTPD3, B3GNT5, MYO5C, SIX2, PTP4A1, CYP4F32P, BHLHE40,
OXGR1, BCOR, ZNF703, GATA4, SYBU, PLS1, AOC3, TSC22D3, SEL1L3, PDX1, UTS2R, CALCB, CLEC4F, P2RX2, FOXC1, EYA2, HSPA5, SLAIN1, TOMM20, VSIG4, VEGFA, NUS1, TCEA1, CPD, RPRM,
RPRD1A, DCAF12, CTAGE3P, MAP1LC3B, EPB41L4B, ZNF853, ATF4, CRHR1, ADH7, SFRP4, ACVR1C, CLGN, CCNI, ABCC8, BPIFA2, VILL, ACKR3, GDF10, CMA1, RNF128, PLS3, H1-0, SESN2, UPP1, NDRG1,
FUT3, HSPA13, SMOC2, NTRK2, PLVAP, AARS1, FAM199X, AC013268.3, SPDEF, FLT4, GPX3, JPH1, ARFGEF3, TAS2R6P, SPINT2, CA7, OR7E22P, GDI1, EPCAM, FHL5, FAR1, NT5C1A, CSPG5, PARP1, XPR1,
IGLVIVOR22-1, KRT19, EDARADD, CEACAM5, AVPR1A, AC005336.4, UBTFL6, TMPRSS4, ZNF503, YARS1, DEPP1, CCDC178, GTPBP2, TSLP, PPP3R1, CTD-2649C14.1, RASSF6, DOK7, FOXA1, RHOXF1P1, OR8T1P, C22orf23, HBB, RHOU, PAN2,
HS6ST2, BAIAP2L1, SLC44A4, BEX5, ERRFI1, CDC7, ASB12, JAG1, EPHA7, BP-2171C21.4, TNMD, CERS6, FOXA2, GSTM3P1, CRKL, JOSD1, TSPAN12, ZNF204P, CLDN34, MICAL2, SERBP1, CDS1, ZNF185, HDAC1, CRYBB3,
BPIFA1, BCL6B, IL33R, PPP1R8, RP11-250H24.2, CDH26, URAD, RP11-392E22.5, RP11-443B9.1, TMEM61, CLDN12, RPL39, MATCAP2, RP5-874C20.6, SEMA4B, HES4, SLC25A47P1, IL18R1, CDC50B, COL14A1, SMC1A, NTMT2, GPC5, TMED10, CLDN7,
CPE, USP1, DHFR, GALNT3, NEURL1B, LUC7L2, LAMC2, OR2A13P, MAP2K1, OR2AO1P, GASK1A, NECTIN1, TSPAN1, MKNK2, SLITRK6, OCRL, GUCA1B, CELSR1, HAND1, SMIM10L2A, MGAT3, ZCCHC12, CDC25A, HOXA5, PCDH20,
RBBP8, MSMB, XPOT, FOXRED2, FLNB, SOWAHA, ESRP1, PHEX, PFKFB1, MTPN, LAMB3, NPR1, PPP1R1A, CORO2A, RP1-37N7.5, RP11-64D22.5, OLA1, ATF3, LIN9, GPCPD1, DDIT4, SYT7, AC005077.14, TSPAN7, KHDRBS1,
RP11-433O3.1, ESX1, AC073464.7, NKX3-2, ZC3H15, RP5-1052I5.2, KCTD12, STRCP1, CIMAP1D, PDIA2, AC069513.1, CLDN5, ENPP4, ERFE, UNC5B, SERTM1, SPX, NUP133, ITGA3, AREG, SCOC, CKB, CKMT1B, FAM120A, DENND6A

Transcription factor: DMRT3 (doublesex and mab-3 related transcription factor 3)
